Organism: Homo sapiens
Source: Harmonizome dataset DisGeNET Gene-Disease Associations
Set type: disease
Association: gene-disease associations curated from genetic association studies
Measurement: genetic association by data aggregation from genome-wide association and other genetic association studies

Genes (48):
ABCC3, BRD2, CYP2D6, DRD2, DRD3, ERBB2, FGF23, GAD1, GH1, GNRH1, HSD3B1, HSD3B2, HTR1A, HTR2A, HTR2C, HTR6, IFNG, IGF1, IL4, IL6, INSR, LEP, LEPR, LHB, LPL,
MAOA, MAOB, MC4R, MEN1, PRL, PRLR, PTH, PTPRF, SCARB2, SHBG, SLC6A3, SRD5A1, SRD5A2, STAT5A, STAT5B, TGFB1, TH, TNF, TNFRSF11B, TNFSF10, TNFSF11, TPO, UGT1A1

Set: Hyperprolactinemia
An acquired metabolic disease that has_material_basis_in the presence of abnormally-high levels of prolactin in the blood. (Human Disease Ontology, DOID_12700)
Link: https://www.disgenet.org/browser/0/1/0/C0020514
